Phenotype: somatotropin secreting cell differentiation
Species: Danio rerio
Database: ZFIN single-gene phenotypes, by affected structure or process
Description: The process in which a relatively unspecialized cell acquires specialized structural and/or functional features of a somatotropin secreting cell. A somatotropin secreting cell is an acidophilic cell of the anterior pituitary that produces growth hormone, somatotropin.
Identifier: GO:0060126
Synonyms: growth hormone secreting cell differentiation; somatotrophin secreting cell differentiation
Parent terms: is a cell differentiation; part of adenohypophysis development
Aspect: biological process

Genes whose perturbation gives this phenotype (2):
- gli1 (GLI family zinc finger 1): (process quality) WT + MO1-gli1 ZDB-PUB-081217-8; (process quality) gli1<ts269/ts269> ZDB-PUB-081217-8
- gli2b (GLI family zinc finger 2b): (process quality) WT + MO3-gli2b ZDB-PUB-081217-8
